microRNA set: BBIP1
Species: Homo sapiens
Database: miEAA, NPInter mature

microRNAs (21):
hsa-miR-186-3p, hsa-miR-19b-1-5p, hsa-miR-200b-5p, hsa-miR-200c-3p, hsa-miR-219a-5p, hsa-miR-22-3p, hsa-miR-221-3p, hsa-miR-3064-3p, hsa-miR-30b-3p, hsa-miR-30d-3p, hsa-miR-30e-3p, hsa-miR-323a-3p, hsa-miR-376b-3p, hsa-miR-382-5p, hsa-miR-429, hsa-miR-4782-5p, hsa-miR-506-3p, hsa-miR-532-3p, hsa-miR-543, hsa-miR-6504-3p, hsa-miR-874-3p
